# transmitter

Organism: Homo sapiens
Source: Harmonizome dataset GeneRIF Biological Term Annotations
Set type: biological term
Association: gene-biological term associations from literature-supported statements describing functions of genes
Measurement: association by literature curation

Genes (14):
CHRNB4, APP, GRIK1, GRM2, TRAF2, SLC6A4, TOB1, NPY, PRKCA, RPH3A, CHGA, KCNA4, MUL1, PRKN
